Rbm5
Mus musculus, miEAA, NPInter precursor

microRNAs (15):
mmu-mir-122, mmu-mir-152, mmu-mir-23a, mmu-mir-455, mmu-mir-27a, mmu-mir-212, mmu-mir-148a, mmu-mir-302a, mmu-mir-23b, mmu-mir-29a, mmu-mir-148b, mmu-mir-145a, mmu-mir-494, mmu-mir-34a, mmu-mir-27b
